Organism: Mus musculus
Source: miEAA, NPInter mature

microRNAs (4):
mmu-miR-302c-3p, mmu-miR-346-5p, mmu-miR-374c-5p, mmu-miR-500-3p

microRNA set: NONMMUG017109
